Gene set: regulation of interleukin-1 production
Species: Homo sapiens
Database: Harmonizome dataset GO Biological Process Annotations 2015
Description: Any process that modulates the frequency, rate, or extent of interleukin-1 production. (Gene Ontology, GO_0032652)
Link: http://amigo.geneontology.org/amigo/term/GO:0032652
Set type: biological process

Genes (42):
- MEFV (MEFV innate immunity regulator, pyrin)
- CASP5 (caspase 5)
- WNT5A (Wnt family member 5A)
- NLRP2 (NLR family pyrin domain containing 2)
- ISL1 (ISL LIM homeobox 1)
- SPHK1 (sphingosine kinase 1)
- PANX1 (pannexin 1)
- NLRP12 (NLR family pyrin domain containing 12)
- NLRP3 (NLR family pyrin domain containing 3)
- S1PR3 (sphingosine-1-phosphate receptor 3)
- IFNG (interferon gamma)
- FOXP1 (forkhead box P1)
- GSTP1 (glutathione S-transferase pi 1)
- JAK2 (Janus kinase 2)
- AIM2 (absent in melanoma 2)
- TLR4 (toll like receptor 4)
- GAS6 (growth arrest specific 6)
- TNFAIP3 (TNF alpha induced protein 3)
- PYDC1 (pyrin domain containing 1)
- SAA1 (serum amyloid A1)
- PYCARD (PYD and CARD domain containing)
- IFNAR1 (interferon alpha and beta receptor subunit 1)
- CARD8 (caspase recruitment domain family member 8)
- CCL19 (C-C motif chemokine ligand 19)
- APOA1 (apolipoprotein A1)
- P2RX7 (purinergic receptor P2X 7)
- TRIM16 (tripartite motif containing 16)
- CCL3 (C-C motif chemokine ligand 3)
- ARRB2 (arrestin beta 2)
- CCR7 (C-C motif chemokine receptor 7)
- GHRL (ghrelin and obestatin prepropeptide)
- HSPB1 (heat shock protein family B (small) member 1)
- NOD2 (nucleotide binding oligomerization domain containing 2)
- NLRP1 (NLR family pyrin domain containing 1)
- CCL20 (C-C motif chemokine ligand 20)
- F2R (coagulation factor II thrombin receptor)
- SMAD3 (SMAD family member 3)
- CASP1 (caspase 1)
- GHSR (growth hormone secretagogue receptor)
- AZU1 (azurocidin 1)
- IFI16 (interferon gamma inducible protein 16)
- ACP5 (acid phosphatase 5, tartrate resistant)
